Organism: Homo sapiens
Source: Enrichr library PFOCR Pathways 2023
Set type: genes read from a pathway figure of a published paper
Resource: https://pfocr.wikipathways.org/

Genes (60):
ADAR, ARAF, C1QA, C1QB, C1S, C1S1, C1S2, C3, C3AR1, CCL12, CCL13, CCL19, CCL19-PS1, CCL2, CCL4, CD4, CD59, CD59B, CFD, CFH, CFP, CNTF, CR1, CXCL10, EIF4G3,
FGF10, FN1, FRS2, GM12407, GM21104, GM2564, H2-AA, H2-AB1, H2-EA, H2-T-PS, H2-T23, HLA-DQA1, HLA-DQB1, HLA-DRA, HLA-DRB1, HLA-E, IFI30, IFITM1, IFITM3, IL13RA2, IL18R1, IL1R1, IL2RA, IL33, IL7R,
IRF8, OSM, PELI3, PRTN3, PTAFR, SOCS2, TEK, TNFRSF11B, TNFRSF1A, TRIM68

Gene list: PMC6425613 F6
Study: PMC6425613
